Disease: Diencephalic-Mesencephalic Junction Dysplasia Syndrome 1
Species: Rattus norvegicus
Database: Rat Genome Database disease ontology annotations
Identifier: DOID:9002568
Synonyms: DMJDS1; microcephaly, seizures, spasticity, and brain calcification; MISSBC
Parent terms: is a microcephaly; is a Diencephalic-Mesencephalic Junction Dysplasia Syndromes
Evidence codes: ISO sequence orthology

Genes annotated directly (1):
- Pcdh12 (protocadherin 12): ISO from OMIM; ISO from ClinVar PMID:25741868
